# Nr4a3 (nuclear receptor subfamily 4, group A, member 3)

Organism: Mus musculus
Source: TFLink, small-scale evidence

Targets (2):
- Kcnb1 (potassium voltage gated channel, Shab-related subfamily, member 1): inferred by curator [TRRUST]; PMID 29087512, 16972792
- Ucp1 (uncoupling protein 1 (mitochondrial, proton carrier)): inferred by curator [TRRUST]; PMID 18238829, 29087512
